Organism: Homo sapiens
Source: GTRD 20.06
Method: at least one ChIP-seq meta-cluster of the factor in the promoter, -1000 to +100 bp from the transcription start site

Bound genes (2044):
AACS, AAGAB, AAR2, AASDH, AATBC, ABCF1, ABCG4, ABHD15, ABTB3, AC002456.1, AC002470.1, AC003991.1, AC004080.4, AC004771.4, AC005597.1, AC005837.4, AC006449.2, AC006483.2, AC006547.2, AC007029.1, AC007375.3, AC007405.2, AC008443.4, AC008572.1, AC008738.1,
AC008738.2, AC010205.1, AC010980.1, AC010997.3, AC011445.2, AC012307.1, AC015795.1, AC015849.2, AC015912.3, AC016229.1, AC016405.2, AC016773.1, AC018730.1, AC022784.3, AC023300.1, AC027682.6, AC034102.3, AC051619.8, AC068134.2, AC073896.4, AC079610.1, AC087388.1, AC093503.1, AC093620.1, AC099552.3,
AC103702.1, AC104564.2, AC104564.4, AC108134.2, AC114956.1, AC114956.3, AC124067.1, AC135048.3, AC137579.1, AC145207.2, AC239800.2, AC245014.1, AC245140.2, AC246785.3, ACAD11, ACADL, ACD, ACE2, ACHE, ACOT7, ACP2, ACSF2, ACTN1, ACTR1A, ACTR6,
ADAM19, ADAMTS7P4, ADAMTS8, ADAMTS9, ADAP2, ADAT2, ADCK5, ADCY7, ADCY8, ADCYAP1, ADD2, ADK, ADORA1, ADRB1, ADSL, ADSS2, AEBP2, AFF1, AFF3, AGAP2, AGBL5, AGBL5-AS1, AHSA2P, AIDA, AJ003147.1,
AJ003147.2, AJUBA, AK5, AKAP2, AKAP7, AKAP9, AL022313.2, AL031665.2, AL031848.2, AL034428.1, AL049569.1, AL109811.4, AL109945.1, AL136309.4, AL139099.4, AL139246.4, AL158835.2, AL162171.1, AL162497.1, AL353708.3, AL358473.1, AL359317.1, AL359915.1, AL360181.4, AL390294.1,
AL583722.4, AL627171.1, AL645924.1, ALDH1A2, ALDH1L1, ALDH3A2, ALG10, ALG10B, ALKBH2, ALKBH3, ALOXE3, AMER1, AMIGO2, AMN1, ANG, ANK3, ANKRD13B, ANKRD13C, ANKRD13C-DT, ANKRD19P, ANKRD27, ANKRD34A, ANKRD34B, ANKRD40, ANTXR1,
ANXA6, AOPEP, AP000697.1, AP001412.1, AP002478.2, AP1S1, AP1S3, AP3M2, AP3S1, APBA1, APBA2, APC2, APLP1, APOO, APP, APTX, ARF1, ARFGEF3, ARHGAP1, ARHGAP22, ARHGAP4, ARL15, ARMC3, ARMC8, ARMCX6,
ARPC4, ARPC4-TTLL3, ARRDC4, ARVCF, ASAH2B, ASCC1, ASIC2, ASPHD2, ATAD1, ATF7IP, ATG12, ATG4B, ATOH8, ATP1B1, ATP2A1-AS1, ATP4A, ATP5PF, ATP8B2, ATPSCKMT, ATRAID, AURKAIP1, AXIN2, B3GALT6, B3GNT7, B4GAT1,
B4GAT1-DT, B9D1, BANF1, BASP1, BATF3, BAZ1A-AS1, BCAR3, BCL11A, BCL11B, BCL2, BCL2L11, BCL7C, BCYRN1, BDNF, BEGAIN, BHLHE22-AS1, BHLHE40, BHLHE40-AS1, BHLHE41, BLOC1S1, BMI1, BMP4, BMPR1A, BMS1, BNC2,
BNIP1, BOLA1, BPHL, BRCA1, BRCA2, BRF2, BRI3BP, BROX, BRPF1, BRWD1, BTG2, BTG2-DT, BTK, BX323046.1, C10orf88, C14orf132, C15orf40, C17orf75, C20orf96, C2CD5, C2orf42, C2orf76, C3orf38, C5orf34, C5orf47,
C8orf44, C8orf58, C9, CABIN1, CACNB3, CACNG4, CALB1, CALCB, CALCOCO1, CALM2, CALM3, CALY, CAMK1D, CAMK2D, CAMK2N1, CAMKK1, CAND2, CAP1, CAPN12, CAPNS1, CAPS2, CASKIN2, CBR1, CBR3-AS1, CBX4,
CBX5, CC2D2B, CCDC102B, CCDC107, CCDC117, CCDC122, CCDC124, CCDC177, CCDC18, CCDC3, CCDC59, CCDC77, CCDC92B, CCDC97, CCKBR, CCN1, CCNB3, CCND2, CCND2-AS1, CCND3, CCNI, CCT4, CCT5, CCT6B, CCT8,
CD24, CD99L2, CDC42BPA, CDC42EP4, CDC42SE1, CDC7, CDHR1, CDIP1, CDK14, CDK18, CDK5R1, CDK5RAP3, CDKL3, CDKN2D, CELF4, CELF6, CENPP, CENPS, CENPS-CORT, CENPU, CEP170, CEP43, CEP95, CERT1, CETN3-AS1,
CFAP418, CFAP46, CFL1P1, CFLAR, CGGBP1, CH25H, CHAC1, CHAT, CHD1, CHD2, CHEK2, CHFR, CHPT1, CHRNA3, CHRNB4, CHST11, CIDEA, CIMIP6, CIRBP, CISD1, CISTR, CITED1, CITED2, CKB, CKLF,
CKLF-CMTM1, CLDN23, CLPB, CLVS2, CNIH3, CNIH3-AS2, CNKSR2, CNOT6L, CNPY4, CNTNAP2, CNTRL, COG2, COL15A1, COL19A1, COL24A1, COL4A5, COL4A6, COL9A2, COMMD1, COMMD2, COPS2, COPS7B, COQ3, COQ6, COQ8B,
CORO6, CORO7, COSMOC, COX16, COX8A, COXFA4, COXFA4L2, CPNE5, CRABP2, CRADD, CREB3, CREBL2, CRHR1, CRIP2, CRLF1, CRYBG2, CSF1, CSMD2, CT75, CTDSP2, CTPS2, CTSC, CTTNBP2, CTXND1, CWC27,
CXCL12, CXCR4, CXXC5, CYB561D2, CYB5D2, CYB5R4, CYP1A1, CYP26A1, CYP26B1, CYP27B1, CYP2R1, CYP51A1, CYP51A1-AS1, CYREN, CZIB, CZIB-DT, DAB2, DACH2, DAP, DAPK1, DAXX, DBI, DCAF1, DCAF11, DCAF8,
DCDC2, DCLRE1A, DCLRE1C, DCP1A, DCP2, DCTPP1, DDN, DDX17, DDX18, DDX39B, DDX39B-AS1, DDX3P2, DDX47, DDX5, DEPDC1B, DERL2, DGAT2, DGAT2-DT, DGCR8, DGUOK-AS1, DHDDS, DHPS, DHX33, DHX40, DIP2A,
DIP2C, DIPK2B, DIRAS1, DKFZP434A062, DLL1, DLL4, DLX2, DLX2-DT, DMAP1, DMRTA2, DNAAF11, DNAJB2, DNAJB9, DNAJC11, DNAJC2, DNAJC22, DNAJC6, DNER, DNM3, DNMT3B, DOC2A, DOCK10, DOCK9, DOLK, DOP1B,
DPF1, DPF3, DPH3, DPP9, DRG2, DSC2, DSTYK, DTL, DUSP14, DUSP26, DUSP6, DUSP9, DYSF, E2F2, EBLN3P, ECEL1, ECHDC2, ECI2-DT, EDIL3, EDIL3-DT, EDNRB, EDRF1, EDRF1-DT, EEF1B2, EEFSEC,
EFCAB7, EFEMP1, EFNA2, EGFR, EGLN2, EGLN3, EGR3, EHBP1L1, EIF1AD, EIF3A, EIF3F, EIF5A2, ELANE, ELAVL2, ELMOD1, ELMOD3, ELOVL1, ELP2, EMB, EMC3, EMC4, EMX2, EMX2OS, ENAH, ENKUR,
ENO2, ENPP3, ENSG00000120341, ENSG00000120709, ENSG00000141979, ENSG00000145391, ENSG00000158747, ENSG00000164393, ENSG00000169084, ENSG00000176700, ENSG00000176933, ENSG00000179082, ENSG00000180385, ENSG00000181222, ENSG00000184012, ENSG00000186854, ENSG00000188185, ENSG00000188223, ENSG00000188365, ENSG00000188459, ENSG00000196096, ENSG00000196295, ENSG00000196605, ENSG00000196933, ENSG00000197182,
ENSG00000204055, ENSG00000204709, ENSG00000213376, ENSG00000223398, ENSG00000223635, ENSG00000224086, ENSG00000224157, ENSG00000224321, ENSG00000224430, ENSG00000225302, ENSG00000225511, ENSG00000225864, ENSG00000225978, ENSG00000226644, ENSG00000226767, ENSG00000226864, ENSG00000227492, ENSG00000227540, ENSG00000228616, ENSG00000229582, ENSG00000230124, ENSG00000230530, ENSG00000230832, ENSG00000231069, ENSG00000231188,
ENSG00000231728, ENSG00000231920, ENSG00000233639, ENSG00000233825, ENSG00000234062, ENSG00000234494, ENSG00000235042, ENSG00000235084, ENSG00000236797, ENSG00000237301, ENSG00000237499, ENSG00000237863, ENSG00000239500, ENSG00000239569, ENSG00000239911, ENSG00000241456, ENSG00000241990, ENSG00000244573, ENSG00000246250, ENSG00000246877, ENSG00000247199, ENSG00000248949, ENSG00000250222, ENSG00000250432, ENSG00000250979,
ENSG00000251131, ENSG00000251209, ENSG00000251450, ENSG00000251680, ENSG00000254271, ENSG00000254635, ENSG00000254670, ENSG00000255568, ENSG00000256100, ENSG00000256717, ENSG00000257520, ENSG00000257582, ENSG00000258101, ENSG00000258311, ENSG00000258457, ENSG00000258665, ENSG00000258748, ENSG00000258790, ENSG00000258957, ENSG00000259060, ENSG00000259132, ENSG00000259171, ENSG00000259285, ENSG00000259467, ENSG00000260173,
ENSG00000260608, ENSG00000260992, ENSG00000261147, ENSG00000261348, ENSG00000261423, ENSG00000261575, ENSG00000261595, ENSG00000261884, ENSG00000261886, ENSG00000262099, ENSG00000262633, ENSG00000264860, ENSG00000265179, ENSG00000266904, ENSG00000267001, ENSG00000267002, ENSG00000267325, ENSG00000267552, ENSG00000269303, ENSG00000269590, ENSG00000269921, ENSG00000270024, ENSG00000270299, ENSG00000270412, ENSG00000270876,
ENSG00000271040, ENSG00000271888, ENSG00000272104, ENSG00000272438, ENSG00000272502, ENSG00000272523, ENSG00000272556, ENSG00000272980, ENSG00000273004, ENSG00000273025, ENSG00000273269, ENSG00000274430, ENSG00000274547, ENSG00000274832, ENSG00000274915, ENSG00000275198, ENSG00000275372, ENSG00000275645, ENSG00000276784, ENSG00000277013, ENSG00000278863, ENSG00000279123, ENSG00000279140, ENSG00000279183, ENSG00000280414,
ENSG00000281126, ENSG00000281808, ENSG00000283332, ENSG00000283635, ENTPD1-AS1, ENTPD2, ENY2, EOLA1, EOLA1-DT, EOMES, EP300, EP300-AS1, EP400P1, EPB41L4B, EPHA2, EPHB1, EPHX1, EPIST, ERBB3, ERCC6, ERCC6L2, ERCC6L2-AS1, ERG, ERMP1, ERO1B,
ESAM, ESPN, ETNK2, ETV4, ETV6, EXD2, EXO1, EXOC3L4, EXOC8, EXOSC2, EXOSC3, EZH1, F3, FAAP20, FAM120B, FAM131B, FAM131C, FAM133B, FAM161A, FAM185A, FAM20B, FAM228B, FAM32A, FBLL1, FBN2,
FBXL15, FBXL19, FBXL7, FBXO17, FBXO31, FBXO38, FER1L4, FEV, FEZF2, FGD3, FGF12-AS2, FGF13, FGF13-AS1, FGF9, FGFR1OP2, FGFR4, FHL1, FIBCD1, FIBP, FIGNL2-DT, FKBP10, FKBPL, FLT4, FLVCR2, FMC1,
FMC1-LUC7L2, FOS, FOSL2, FOXA2, FOXC1, FOXJ1, FOXK2, FOXL1, FOXO4, FOXP4, FOXP4-AS1, FRA10AC1, FRMD5, FRMPD4, FSCN1, FSD1L, FSTL3, FTCD, FUZ, FXYD7, GABARAP, GABBR2, GABPA, GABPB2, GABRA6,
GABRB2, GAD1, GALK2, GALNT14, GALNTL6, GARS1, GAS2L1, GAS6-DT, GATA3, GATA3-AS1, GATA6, GATA6-AS1, GATAD1, GBA1LP, GBF1, GCC1, GCGR, GDF7, GFI1, GFI1B, GFM2, GFRA2, GFY, GHET1, GINS3,
GJB1, GLI1, GLI3, GLIPR1L2, GLRA1, GMDS, GNA13, GNB2, GOSR2, GPATCH8, GPBP1L1, GPM6B, GPR161, GPR39, GPRASP3, GPRC5C, GPS1, GRAMD1A, GRIA4, GRIK3, GRIN1, GRIN2A, GRM8, GSDMA, GSDME,
GSN, GSR, GSTA4, GTF2A1, GTF2A1-AS1, GTF3C3, GTPBP3, GUCD1, GUCY1B1, H2AC25, H2BC26, H2BC27P, H3C9P, H4C4, H4C8, HAR1B, HAUS5, HAUS5-DT, HAUS7, HCN4, HDAC1, HDAC8, HEBP2, HECW1, HELLS,
HELT, HEMK1, HES1, HES2, HIF1AN, HIST1H3B, HJV, HLA-F, HMCN2, HMGA2, HMGB1, HMGN4, HMGN5, HMGXB4, HMX2, HNRNPA1, HNRNPU, HNRNPUL1, HOMER2, HOOK2, HOXA-AS3, HOXA10, HOXA5, HOXA7, HOXB-AS1,
HOXB2, HOXB3, HOXC-AS1, HOXC4, HOXC9, HOXD11, HOXD8, HROB, HS3ST2, HS3ST6, HS6ST2, HSCB, HSD11B2, HSP90AB1, HSPA12A, HSPA6, HSPD1, HSPE1, HSPE1-MOB4, HTR5A, HTRA1, HUS1, HYCC2, IARS1, ICAM4-AS1,
ICAM5, ID3, ID4, IDH1, IFFO2, IFNLR1, IFT38, IGBP1, IGDCC3, IGDCC4, IGF2, IGF2-AS, IGF2BP1, IGF2BP3, IGFBP2, IGFBP3, IKZF2, IKZF5, IL23A, ILF2, ILK, INHBB, INPP4B, INPPL1, INSIG2,
INSRR, INTS10, INTS11, INTS13, INTS14, INTS6L, IPMK, IQCH, IQGAP2, IRAK1, IREB2, IRF4, IRGQ, IRS1, ISL1, ISLR2, ISY1, ISY1-RAB43, ITGA3, ITGA7, ITGA8, ITGB3BP, JARID2, JKAMP, JMJD1C,
JMJD6, JOSD1, JPX, JUN, KANSL3, KAT5, KAZN, KCNF1, KCNH3, KCNJ2, KCNJ5, KCNK10, KCNQ4, KCTD10, KCTD16, KCTD8, KDM3A, KDM5A, KDM5C, KDSR, KHSRP, KIAA0586, KIAA0930, KIAA1191, KIF20B,
KIF26A, KIF4A, KIF7, KIFC3, KISS1R, KIT, KLC4, KLF2, KLF2-DT, KLHL13, KLHL20, KLHL21, KLHL22, KLHL28, KLRG2, KMT2A, KMT2D, KMT5B, KNL1, KRT13, KRT8, KRTDAP, KY, L1CAM, L3HYPDH,
L3MBTL3, LAMA1, LAMB2, LARP4, LASP1, LBX1-AS1, LCN8, LEMD1, LGI4, LHFPL3, LHFPL4, LIMCH1, LINC00240, LINC00471, LINC00473, LINC00620, LINC00941, LINC01116, LINC01117, LINC01149, LINC01210, LINC01547, LINC01586, LINC01623, LINC01686,
LINC01770, LINC01775, LINC01780, LINC01844, LINC02361, LINC02453, LINC02739, LINC03126, LINGO1, LIPA, LITATS1, LLGL2, LMX1B, LMX1B-DT, LNC-LBCS, LOC100420228, LOC101926907, LOC101928093, LOC105370532, LOC105374971, LOC105376805, LOC105377134, LOC107984399, LOC107984851, LOC124900275,
LOC124903031, LOC124903523, LOC124904522, LOC124904553, LOC124905176, LOC127814295, LOC400748, LOC646012, LONRF3, LPAR1, LRFN2, LRMDA, LRP10, LRP2, LRP3, LRP6, LRPPRC, LRRC1, LRRC20, LRRC23, LRRC49, LRRFIP1, LSM5, LSR, LTA4H,
LTBP3, LTBP4, LTC4S, LTN1, LYPD5, LZIC, MAD1L1, MAGEC1, MAGEC2, MAGEE2, MAGEH1, MAN2C1, MAOA, MAP1LC3B, MAP6, MAPK11, MAPT, MARCHF3, MARCKSL1, MARVELD1, MAST1, MASTL, MATK, MAX, MBD6,
MBLAC2, MBNL3, MBP, MCEE, MCIDAS, MCM10, MCRIP2, MCUB, MDH1, MDH2, MDM2, MED12, MED16, MED23, MED26, MED30, MEF2C, MEF2C-AS2, MEGF8, MEPCE, METTL15, METTL25, METTL26, METTL4, MFAP2,
MGA, MGST3, MICB, MIDN, MIF4GD, MIF4GD-DT, MIR124-3, MIR200CHG, MIR3202-1, MIR378A, MIR3939, MIR4497, MIR4500HG, MIR4512, MIR4521, MIR4536-1, MIR4734, MIR5188, MIR548AW, MIR616, MIR6821, MIR6853, MIS12, MITD1, MKX,
MLEC, MLF2, MLLT6, MNAT1, MNT, MOAP1, MOCOS, MORC2, MPHOSPH10, MPP1, MPP2, MRGBP, MRO, MROH1, MRPL16, MRPL18, MRPL2, MRPL3, MRPL30, MRPL39, MRPL46, MRPS11, MRPS16, MRPS31, MRPS31P5,
MSC, MSC-AS1, MSL2, MSX2, MTARC1, MTCL1, MTERF3, MTF2, MTIF2, MTMR4, MTPN, MTR, MTSS1, MXRA7, MYL6, MYNN, MYO3A, MYOM2, MZT2A, NAB2, NABP1, NANOS3, NAPG, NAV1, NBAS,
NBR1, NCAM1, NCAM1-AS2, NCAPD3, NCOA4, NCOA7, NCOR2, NDC80, NDRG1, NDRG2, NDRG4, NDUFAF1, NDUFB3, NDUFS1, NDUFS7, NEFL, NEIL1, NEMF, NEMP1, NEUID, NEURL1B, NEUROG2-AS1, NFASC, NFIA, NFIC,
NFKB2, NFKBID, NGFR, NHEJ1, NHLRC2, NHSL2, NIM1K, NINJ1, NISCH, NKAIN1, NKAPP1, NKD2, NKX2-1, NKX2-3, NKX6-1, NKX6-2, NLRP1, NMB, NME1, NME1-NME2, NMI, NMNAT1, NOC3L, NOG, NOL8,
NOLC1, NOP16, NOX5, NPAS1, NPC1, NPDC1, NPHS1, NPNT, NPR1, NPR3, NPRL2, NPTX1, NPY, NQO2, NQO2-AS1, NR1H3, NR2E1, NR2F1-AS1, NR2F2, NR2F2-AS1, NR3C1, NR4A1, NR4A2, NRAS, NRG4,
NRL, NRP1, NRP2, NSA2, NSL1, NT5C1A, NTNG1, NTRK3, NUF2, NUMBL, NUP133, NUP153, NUP188, NUP50, NUP50-DT, NUP54, NUP85, NUP88, NVL, NXPH3, NXT2, OAS3, OBI1-AS1, ODR4, OFD1,
OLFM1, OLFM2, OLIG2, OPTN, OSBPL1A, OSCP1, OTUD6B, OTUD6B-AS1, OTULINL, OXNAD1, P2RX1, P2RX6, P3H4, P4HB, PADI1, PAK3, PALS1, PAMR1, PAN2, PARD3B, PARD6A, PARP2, PBX3, PCBP1, PCBP1-AS1,
PCDH7, PCED1B, PCGF1, PCLAF, PCNT, PCSK1, PCYT1A, PDCD6, PDE11A, PDE4A, PDE4D, PDE4D-AS1, PDE6D, PDLIM7, PDXK, PDZD11, PDZD7, PECR, PER1, PERM1, PEX3, PFKM, PFKP, PGD, PGM5P2,
PHACTR1, PHACTR2, PHB1, PHF6, PHIP, PHKA1, PHLDA1-AS1, PHLDB3, PHYHIPL, PI4KA, PIANP, PICART1, PIGL, PIGM, PIKFYVE, PIM1, PIP4K2A, PITPNM1, PITPNM3, PKN2, PKNOX1, PLAUR, PLCD3, PLEC, PLEKHD1,
PLEKHF1, PLEKHG2, PLEKHO1, PLK2, PLK3, PLP1, PLXDC1, PLXNA2, PLXNB3, PLXNC1, PMEPA1, PNPLA6, PNPO, POLG, POLG-DT, POLK, POLR1C, POLR1G, POLR2H, POLR2I, POLR3B, POLR3E, POLR3G, POM121L2, POU2F2,
POU3F2, POU4F2, PPARG, PPEF1, PPFIA4, PPID, PPM1H, PPP1R12A, PPP1R13L, PPP1R14C, PPP1R18, PPP1R3B, PPP2R2C, PPP2R3C, PPP4R3B, PPP4R3B-DT, PPP5D1P, PPP6R1, PPP6R3, PRAF2, PRDM16-DT, PRDM2, PRDM8, PRKAR1A, PRKCE,
PRKCG, PRKCZ, PRKCZ-DT, PRKG1, PRMT5, PRNT, PRORP, PROX1, PROX1-AS1, PRPH, PRR35, PRR5, PRRC2C, PRSS16, PSD, PSENEN, PSMB10, PSMB3, PSMC2, PSMD3, PSME1, PSMF1, PTCHD1, PTDSS1, PTEN,
PTGES, PTH2, PTMA, PTOV1, PTPN12, PTPN21, PTPRB, PTPRG, PTPRS, PURA, PVALB, PVALEF, PXDN, PXN, PXN-AS1, QARS1, QKI, RAB11A, RAB18, RAB27B, RAB29, RAB2B, RAB3IL1, RAB3IP, RAB3IP-DT,
RAB8B, RABL6, RACK1, RAD9B, RANBP17, RANGRF, RAP1GAP2, RAPGEF1, RARG, RASAL2, RASAL2-AS1, RASGRP4, RASSF8-AS1, RBBP7, RBL1, RBM15, RBM45, RBM4B, RBSN, RCC2, RCOR1, RCOR3, REL, REL-DT, RERG,
RET, RETSAT, REXO4, RFC1, RFX4, RGL1, RGMA, RGMB, RGMB-AS1, RGS5, RGS6, RGS9BP, RHBDD2, RHBDF1, RHEB, RIMKLB, RIPOR1, RIPOR2, RIPPLY2, RN7SK, RN7SKP114, RN7SL1, RN7SL688P, RNA5SP89, RNASE11,
RNASE4, RNF138, RNF157-AS1, RNF187, RNF207, RNF220, RNF25, RNFT2, RNU6-1, RNU6-8, RNU6-9, RNU6ATAC, RNVU1-1, RNY1, RNY3, RNY4, ROSSALIND, RPAIN, RPL10, RPL27, RPL32, RPL36, RPL36A, RPL36A-HNRNPH2, RPL37A,
RPL4, RPL5, RPLP0, RPP38, RPP38-DT, RPPH1, RPS13, RPS14, RPS15, RPS18, RPS26, RPS29, RPS4X, RPS7, RPTOR, RPUSD3, RRM2, RRP8, RRS1, RRS1-DT, RTBDN, RTEL1, RTEL1-TNFRSF6B, RTKN, RTL9,
RTTN, RUBCNL, RUNDC3A, RUSC1, S100A10, S100A2, S1PR5, SACM1L, SAMD4B, SAR1B, SASH1, SATB2-AS1, SAXO5, SBDS, SBDSP1, SCAPER, SCD, SCN4B, SCNN1A, SCRN2, SCYL3, SDC3, SDCCAG8, SDE2, SDHAF3,
SEC13, SEC22B, SEC31A, SECTM1, SEMA3B, SEMA3G, SENP1, SEPTIN4, SEPTIN5, SEPTIN7P2, SERINC2, SERTAD3, SERTAD3-AS1, SETD1A, SETMAR, SEZ6L, SF3A3, SF3B6, SFMBT2, SFR1, SFSWAP, SGMS1, SGSM2, SH2D5, SH3BGRL,
SH3GL2, SH3RF2, SH3RF3, SHF, SHH, SHISA5, SHTN1, SINHCAF, SIX1, SKIDA1, SKOR1, SKOR2, SLBP, SLC12A9, SLC13A4, SLC16A2, SLC24A1, SLC25A39, SLC25A53, SLC26A2, SLC27A4, SLC27A6, SLC29A1, SLC29A3, SLC30A3,
SLC34A2, SLC35B1, SLC35E4, SLC35F2, SLC35G1, SLC35G2, SLC37A1, SLC38A1, SLC39A3, SLC39A6, SLC43A1, SLC4A11, SLC4A1AP, SLC4A8, SLC60A1, SLC6A1, SLC6A14, SLC8A3, SLCO4A1, SLX9, SMAD7, SMARCAL1, SMARCC2, SMARCD2, SMARCD3,
SMC5, SMCR8, SMG5, SMG7, SMG7-AS1, SMG8, SMIM10, SMOC1, SMPD4BP, SNAP29, SNAPC5, SNHG15, SNHG17, SNHG18, SNHG32, SNHG5, SNHG7, SNORA14B, SNORA17A, SNORA17B, SNORA73A, SNORA9, SNORD48, SNORD84, SNORD95,
SNRNP35, SNRPB, SNRPB2, SNRPD3, SNTG2, SNTG2-AS1, SNX12, SNX2, SNX33, SOCS2, SOCS2-AS1, SOD2, SORBS1, SORCS3, SOX14, SOX3, SOX6, SP6, SP7, SPAG16, SPAG6, SPAG7, SPAG8, SPATA2L, SPATA41,
SPIN1, SPOP, SPRING1, SPRTN, SPRY4, SPTBN4, SPX, SREBF1, SREK1IP1, SS18, SSBP1, SSBP4, SSTR2, ST3GAL5, ST6GALNAC2P1, STAG2, STAT3, STC2, STING1, STK10, STK11, STK36, STMN3, STMND1, STOML2,
STOX1, STRA6, STRIP2, STUM, STX11, STX16, STX16-NPEPL1, STX18, STX18-AS1, STYXL1, SUB1, SUCO, SUDS3, SUFU, SUPT7L, SUV39H2, SYN3, SYNGAP1, SYT6, SYT7, SYTL4, TADA3, TAF15, TAF6, TAF7,
TAFA2, TAGLN2, TAP1, TAPBP, TARDBP, TARS3, TASOR2, TATDN3, TBC1D16, TBC1D19, TBCB, TBL1X, TBX1, TBX21, TBX6, TCF3, TCHP, TCP1, TCTN3, TEDC1, TEFM, TELO2, TENT5C, TESK1, TET1,
TFAP2A, TFAP2E, TFR2, TGFB2, THAP10, THAP5, THAP9, THAP9-AS1, THBS3-AS1, TIA1, TICRR, TIMM9, TIMP1, TIRAP-AS1, TK2, TLE2, TLE3, TLL2, TLN1, TLR5, TM6SF1, TMCC2, TMCO1, TMED2, TMED3,
TMED5, TMEM105, TMEM121, TMEM132A, TMEM17, TMEM178B, TMEM242, TMEM259, TMEM267, TMEM41A, TMEM59L, TMEM69, TMEM72-AS1, TMEM79, TMOD1, TMUB1, TMX3, TNC, TNFAIP3, TNFRSF14, TNK2, TNS3, TOP3A, TOP3B, TOR1A,
TOR1AIP1, TOX4, TP53I13, TPR, TPRG1L, TPRN, TRAPPC2, TRERF1, TRIB2, TRIM14, TRIM25, TRIM26, TRIM33, TRIM36, TRIM41, TRIM45, TRIM67, TRIM9, TRIP4, TRMT11, TRPC4, TRPC5, TRPC7, TRPV4, TSC1,
TSEN54, TSLIG1, TSLIG3B, TSLIG3C, TSPAN12, TSPAN31, TSPO, TSR1, TSSK3, TTC13, TTC4, TTC5, TTC7A, TTC9B, TTL, TTLL1, TTLL13, TTLL7, TUBA1C, TUBA3FP, TUBGCP6, TXLNG, TXNRD1, TYW1, U2AF1L4,
U2SURP, U2SURP-AS1, U62317.1, UAP1L1, UBA5, UBAP2, UBB, UBC, UBE2I, UBE2L6, UBE2Q1, UBE3B, UNC45A, UNC79, UPF2, USP25, USP30, UTP11, VAMP7, Vault-3, VCPIP1, VDAC2, VEZF1, VGLL2, VIRMA,
VIRMA-DT, VPS13B, VPS13B-DT, VPS25, VPS26C, VPS29, VPS51, VPS52, VRK3, VSIG10, VSNL1, VSTM2A, VSTM2B, VSTM2B-DT, VTI1A, VTRNA1-1, VTRNA1-2, VTRNA1-3, VTRNA2-1, VWA1, VWA5B2, VWA7, WAC, WBP1, WBP4,
WDPCP, WDR11, WDR11-DT, WDR31, WDR36, WDR62, WDR75, WDR83, WDR83OS, WDR89, WDR91, WEE2-AS1, WLS, WNK3, WNT10A, WNT3A, WNT5B, WNT6, WRAP53, WTAP, WWC2, WWOX, XKR9, XPNPEP1, YIPF3,
YME1L1, Y_RNA, Z95114.4, ZAR1L, ZBTB16, ZBTB35, ZBTB40, ZBTB45, ZCCHC7, ZDHHC6, ZEB2, ZEB2-AS1, ZFAND3, ZFAND3-DT, ZFP36, ZHX2, ZNF165, ZNF207, ZNF221, ZNF227, ZNF234, ZNF24, ZNF248, ZNF268, ZNF283,
ZNF295-AS1, ZNF30, ZNF337-AS1, ZNF35, ZNF382, ZNF383, ZNF408, ZNF436, ZNF461, ZNF473, ZNF503-AS1, ZNF516-AS1, ZNF536, ZNF540, ZNF561, ZNF561-AS1, ZNF568, ZNF56P, ZNF576, ZNF581, ZNF585B, ZNF592, ZNF593, ZNF607, ZNF609,
ZNF629, ZNF711, ZNF76, ZNF793, ZNF793-AS1, ZNF8, ZNF8-DT, ZNF8-ERVK3-1, ZNF829, ZNF839, ZNF862, ZNF879, ZNF92, ZNHIT3, ZNHIT6, ZSCAN12, ZSCAN20, ZWILCH, ZZEF1

Factor: RYBP (RING1 and YY1 binding protein)
